# SABD(WBbt:0004999)

Organism: Caenorhabditis elegans
Source: WormEnrichr library Anatomic Associations WormBase 2018
Set type: genes associated with an anatomical structure

Genes (18):
- unc-3 (Transcription factor unc-3)
- glr-5 (GLutamate Receptor family (AMPA))
- sng-1 (Synaptogyrin homolog 1)
- unc-4 (Homeobox protein unc-4)
- flp-11 (SPLDEEDFAPESPLQ-amide)
- npr-2 (G-protein coupled receptors family 1 profile domain-containing protein)
- ser-2 (G-protein coupled receptors family 1 profile domain-containing protein;Tyramine receptor Ser-2)
- unc-8 (Degenerin unc-8)
- glr-4 (GLutamate Receptor family (AMPA))
- unc-17 (Vesicular acetylcholine transporter unc-17)
- cho-1 (High-affinity choline transporter 1)
- exp-1 (Gamma-aminobutyric acid receptor exp-1)
- fax-1 (Nuclear hormone receptor family member fax-1)
- sup-1 (Protein SUP-1)
- inx-8 (Innexin-8)
- unc-129 (BMP-like protein unc-129)
- syg-1 (Ig-like domain-containing protein;Synaptogenesis protein syg-1)
- madd-4 (Protein madd-4)
